microRNA set: negative regulation of activation-induced cell death of T cells (GO:0070236)
Species: Homo sapiens
Database: miEAA, GO Annotations indirect mature

microRNAs (41):
hsa-miR-1-3p, hsa-miR-1229-3p, hsa-miR-124-3p, hsa-miR-124-5p, hsa-miR-128-3p, hsa-miR-146a-5p, hsa-miR-155-5p, hsa-miR-15b-5p, hsa-miR-182-5p, hsa-miR-18a-5p, hsa-miR-18b-5p, hsa-miR-19b-3p, hsa-miR-223-5p, hsa-miR-3165, hsa-miR-335-5p, hsa-miR-3613-3p, hsa-miR-3691-5p, hsa-miR-3924, hsa-miR-3978, hsa-miR-421, hsa-miR-4255, hsa-miR-4639-3p, hsa-miR-4735-3p, hsa-miR-4764-5p, hsa-miR-4796-3p,
hsa-miR-484, hsa-miR-499a-3p, hsa-miR-499b-3p, hsa-miR-505-3p, hsa-miR-511-3p, hsa-miR-548az-5p, hsa-miR-548t-5p, hsa-miR-676-5p, hsa-miR-6794-3p, hsa-miR-6802-5p, hsa-miR-6815-5p, hsa-miR-6865-5p, hsa-miR-7-5p, hsa-miR-7159-5p, hsa-miR-744-5p, hsa-miR-877-3p
